Phenotype: Spermatocyte maturation arrest
Species: Homo sapiens
Database: Human Phenotype Ontology gene annotations
Description: A type of spermatogenesis maturation arrest in which the block of developmental occurs in the spermatocyte stage. Testicular histology shows seminiferous tubules with Sertoli cells, spermatogonial cells and spermatocytes but no further differentiated cells like round spermatids.
Identifier: HP:0031039
Synonyms: Spermatocyte arrest; Spermatocyte meiotic arrest; Spermatocytic arrest
Parent terms: is a Spermatogenesis maturation arrest

Genes with this phenotype in their diseases (6):
- RNF212 (ring finger protein 212): spermatogenic failure 62 (OMIM:619673, 2/2)
- SHOC1 (shortage in chiasmata 1): spermatogenic failure 75 (OMIM:619949, 2/2)
- TEX15 (testis expressed 15, meiosis and synapsis associated): spermatogenic failure 25 (OMIM:617960, 1/1)
- SPATA22 (spermatogenesis associated 22): spermatogenic failure 96 (OMIM:621001, 1/1)
- STAG3 (STAG3 cohesin complex component): spermatogenic failure 61 (OMIM:619672, 3/3)
- KASH5 (KASH domain containing 5): spermatogenic failure 88 (OMIM:620547, 2/2)
